Organism: Arabidopsis thaliana
Source: Gene Ontology annotations (part 2 of 2)
Aspect: cellular component
Further genes annotated only to more specific terms: 357
Evidence codes: EXP inferred from experiment; HDA high-throughput direct assay; IBA biological aspect of ancestor; IDA direct assay; IEA electronic annotation; IMP mutant phenotype; IPI physical interaction; ISS sequence or structural similarity; NAS non-traceable author statement; RCA reviewed computational analysis; TAS traceable author statement

Genes annotated directly, continued:
- CYP79F1: is active in, IBA | located in, IDA PMID:11226190
- CYP79F2: is active in, IBA | located in, IDA PMID:11226190
- CYP81D4: is active in, IBA | located in, HDA PMID:16618929
- CYP81D8: is active in, IBA | located in, HDA PMID:16618929; HDA PMID:22923678
- CYP81F4: is active in, IBA | located in, HDA PMID:16618929; HDA PMID:22923678
- CYP81K1: located in, HDA PMID:22923678
- CYP81K2: located in, HDA PMID:22923678
- CYP83B1: located in, HDA PMID:16618929; HDA PMID:22923678
- CYP86B1: located in, IDA PMID:19525321
- CYP88A3: is active in, IBA | located in, IDA PMID:11722763; IEA
- CYP89A5: is active in, IBA | located in, HDA PMID:16618929; HDA PMID:22923678
- CYP91A2 (cytochrome P450, family 91, subfamily A, polypeptide 2): is active in, IBA | located in, HDA PMID:16618929; HDA PMID:22923678
- CYP96A15: located in, IDA PMID:17905869
- CYP96A4: located in, IDA PMID:38456566
- CYP98A3 (cytochrome P450, family 98, subfamily A, polypeptide 3): is active in, IBA | located in, HDA PMID:16618929; HDA PMID:22923678; IDA PMID:23175744
- CYS1: located in, HDA PMID:22923678
- CYSB: located in, HDA PMID:22923678
- DAU2: located in, IDA PMID:20712629
- DEK1: located in, IDA PMID:18952779
- DEX1: located in, HDA PMID:22923678
- DGK2: located in, EXP PMID:32471859; IEA
- DGK4 (diacylglycerol kinase 4): located in, EXP PMID:32471859; IEA
- DGL1: located in, HDA PMID:16618929; HDA PMID:22923678
- DIR1: located in, IDA PMID:23602565; IEA
- DMP1: located in, IDA PMID:20712629; IDA PMID:22530652
- DMP2: located in, IDA PMID:20712629
- DMP7: located in, IDA PMID:20712629
- DOGT1 (don-glucosyltransferase 1): located in, HDA PMID:28887381
- DPL1: is active in, IBA | located in, HDA PMID:16618929; IDA PMID:17635905; IDA PMID:18643979; IDA PMID:18849574; 1 more
- DPMS1: located in, IDA PMID:21558543; HDA PMID:22923678
- DPMS2: is active in, IBA | located in, IDA PMID:21558543
- DPMS3: located in, IDA PMID:21558543
- DRL1: located in, IDA PMID:21193572; IDA PMID:23632852; IEA
- DWF4: located in, IDA PMID:16407451
- EARLI1 (Bifunctional inhibitor/lipid-transfer protein/seed storage 2S albumin superfamily protein): located in, IDA PMID:26203923
- EBS1 (EMS-MUTAGENIZED BRI1 SUPPRESSOR 1): is active in, IBA | located in, HDA PMID:16618929; HDA PMID:22923678
- EBS3: located in, HDA PMID:22923678
- EBS5: located in, HDA PMID:16618929; HDA PMID:22923678
- ECA1: located in, HDA PMID:16618929; IDA PMID:9238019
- ECA2 (ER-type Ca2+-ATPase 2): located in, HDA PMID:22923678
- ECA4: located in, HDA PMID:16618929; HDA PMID:22923678
- EDA3: located in, HDA PMID:28887381
- EDR1: located in, IDA PMID:21343429; IDA PMID:21726375; IEA
- EIN4: is active in, IBA | located in, IDA PMID:19825542; IEA
- EMB1873: located in, IDA PMID:39214468
- emb2171: located in, HDA PMID:28887381
- emb2731: located in, HDA PMID:16618929; HDA PMID:22923678
- EMB3012 (embryo defective 3012): located in, HDA PMID:22923678
- EMB3113: located in, HDA PMID:28887381
- ERD2: is active in, IBA | located in, IDA PMID:16244155
- ERD6: located in, HDA PMID:22923678
- ERG28: is active in, IBA | located in, IDA PMID:24326590
- ERO1: located in, IDA PMID:13678526; IEA
- ERO2: located in, IDA PMID:13678526; HDA PMID:16618929; HDA PMID:22923678; IEA
- ERS1: is active in, IBA | located in, IDA PMID:19825542; IEA
- ERS2: is active in, IBA | located in, IDA PMID:19825542; IEA
- ETR1: is active in, IBA | located in, IDA PMID:11916973; IDA PMID:19825542; IEA
- ETR2: is active in, IBA | located in, IDA PMID:19825542; IEA
- FAAH: located in, HDA PMID:16618929
- FAC1: located in, HDA PMID:28887381
- FACE2: located in, IDA PMID:18641086
- FAD3: located in, IMP PMID:8102138
- FAH1: is active in, IBA | located in, HDA PMID:16618929; HDA PMID:22923678
- FAH2: is active in, IBA | located in, IDA PMID:19054355
- FBA6: located in, HDA PMID:28887381
- FEY: located in, HDA PMID:22923678
- FKBP15-1: is active in, IBA | located in, HDA PMID:22923678
- FKBP15-2: is active in, IBA | located in, HDA PMID:22923678
- FLA8: located in, IDA PMID:42019504
- FLDH: located in, HDA PMID:16618929; HDA PMID:22923678
- FT: located in, EXP PMID:22529749; IEA
- FTIP1: is active in, IBA | located in, IDA PMID:22529749
- FTSZ2-1: located in, HDA PMID:28887381
- GA3 (GA requiring 3): located in, HDA PMID:16618929; HDA PMID:22923678
- GATL5: located in, IDA PMID:24092888
- GCS1: located in, HDA PMID:16618929; IDA PMID:17138701; HDA PMID:22923678; IEA
- GDCH: located in, HDA PMID:28887381
- GGPS2: located in, IDA PMID:10759500; IDA PMID:23729351; IEA
- GGPS4: located in, IDA PMID:10759500; IDA PMID:23729351; IEA
- GNA1: located in, IDA PMID:22329777
- GPAT8: located in, IDA PMID:19539490
- GPAT9: is active in, IBA | located in, IDA PMID:19539490; HDA PMID:22923678
- GPX3 (glutathione peroxidase 3): located in, IDA PMID:28102911
- GPX5: located in, ISS PMID:14617062
- GRV2: located in, IDA PMID:17971043
- GRXC1: located in, IDA PMID:32111666
- HAP2: is active in, IBA | located in, IDA PMID:17079265
- HAP6: located in, HDA PMID:16618929; HDA PMID:22923678
- HMG1: located in, IDA PMID:8302869
- HSP60-2: located in, HDA PMID:28887381
- IAR1: located in, HDA PMID:22923678
- IAR3: located in, HDA PMID:16618929; HDA PMID:22923678
- ILL2: located in, HDA PMID:22923678
- ILR1: located in, HDA PMID:16618929; HDA PMID:22923678
- IRE1-1: is active in, IBA | located in, IDA PMID:11706177; IEA
- IRE1A: is active in, IBA | located in, IDA PMID:11706177; IEA
- JMJD5: located in, IDA PMID:25267112; IEA
- KAO2: is active in, IBA | located in, IDA PMID:11722763; HDA PMID:16618929; HDA PMID:22923678; IEA
- KAT3: located in, IDA PMID:17976154
- KCR1: is active in, IBA | located in, HDA PMID:16618929; IDA PMID:19439572; HDA PMID:22923678; IEA
- KCR2: is active in, IBA | located in, IDA PMID:19439572; IEA
- KCS1: is active in, IBA | located in, IDA PMID:18465198; IEA
- KCS10 (3-ketoacyl-CoA synthase 10): is active in, IBA | located in, HDA PMID:16618929; IDA PMID:18465198; IEA
- KCS11: is active in, IBA | located in, IDA PMID:36798704; IEA
- KCS12: is active in, IBA | located in, IDA PMID:18465198; IEA
- KCS13: is active in, IBA | located in, IDA PMID:36798704; IEA
- KCS14 (3-ketoacyl-CoA synthase 14): is active in, IBA | located in, IDA PMID:36798704
- KCS16: is active in, IBA | located in, IDA PMID:36798704; IEA
- KCS17: is active in, IBA | located in, IDA PMID:36798704; IEA
- KCS18: is active in, IBA | located in, IDA PMID:36798704; IEA
- KCS2: is active in, IBA | located in, IDA PMID:36798704; IEA
- KCS20 (3-ketoacyl-CoA synthase 20): is active in, IBA | located in, IDA PMID:36798704; IEA
- KCS21: is active in, IBA | located in, IDA PMID:36798704
- KCS3: is active in, IBA | located in, IDA PMID:18465198; IEA
- KCS4: is active in, IBA | located in, IDA PMID:36798704; IEA
- KCS5: is active in, IBA | located in, IDA PMID:18465198; IEA
- KCS6 (3-ketoacyl-CoA synthase 6): is active in, IBA | located in, IDA PMID:18465198; IEA
- KCS7: is active in, IBA | located in, IDA PMID:36798704
- KCS8: is active in, IBA | located in, IDA PMID:18465198; IEA
- KCS9: is active in, IBA | located in, IDA PMID:36798704; IEA
- KIN10: located in, EXP PMID:29406622; IEA
- KIN11: located in, EXP PMID:29406622; IEA
- KMS1: is active in, IBA | located in, HDA PMID:16618929; IDA PMID:21294794; HDA PMID:22923678
- KMS2: is active in, IBA | located in, IDA PMID:21294794
- KOM: located in, IDA PMID:35682638
- KTI1: colocalizes with, IDA PMID:30042779 | located in, IEA
- LACS1 (AMP-dependent synthetase and ligase family protein): is active in, IBA | located in, IDA PMID:20237894; IEA
- LACS2: is active in, IBA | located in, IDA PMID:20237894; IEA
- LACS3: is active in, IBA | located in, HDA PMID:22923678
- LACS8: is active in, IBA | located in, HDA PMID:16618929; HDA PMID:22923678
- LAF3: located in, HDA PMID:22923678
- LAG1: is active in, IBA | located in, IDA PMID:18643979; HDA PMID:22923678
- LAG13: is active in, IBA | located in, IDA PMID:18643979
- LAP5: located in, IDA PMID:21193570; EXP PMID:23632852; IEA
- LAP6: located in, IDA PMID:21193570; IDA PMID:23632852; IEA
- LCB1: is active in, IBA | located in, HDA PMID:16618929; IDA PMID:17194770; HDA PMID:22923678
- LCB2: located in, IDA PMID:11726713
- LCD1: located in, HDA PMID:28887381
- LEW3 (UDP-Glycosyltransferase superfamily protein): located in, IDA PMID:19732381
- LHB1B1: located in, HDA PMID:28887381
- LHB1B2: located in, HDA PMID:28887381
- LOH2 (LAG1 homologue 2): is active in, IBA | located in, IDA PMID:18643979
- LOS2: located in, HDA PMID:28887381
- LPAT2: located in, IDA PMID:15772283; HDA PMID:16618929; HDA PMID:22923678
- LPLAT1 (MBOAT (membrane bound O-acyl transferase) family protein): located in, HDA PMID:22923678
- LPLAT2 (MBOAT (membrane bound O-acyl transferase) family protein): located in, HDA PMID:22923678
- LPR1: located in, IDA PMID:19666499
- LTPG1: located in, IDA PMID:19366900; IEA
- LysoPL2: located in, IDA PMID:26932457
- M10: located in, HDA PMID:25005920
- MAC3B: located in, HDA PMID:28887381
- MAG2: colocalizes with, IDA PMID:17194767
- maMYB: located in, HDA PMID:16618929; IDA PMID:21477080; HDA PMID:22923678
- MAPR3: is active in, IBA | located in, HDA PMID:22923678
- MAT3: located in, HDA PMID:28887381
- MEB1 (vacuolar iron transporter (VIT) family protein): located in, HDA PMID:22923678
- MIZ1: located in, IDA PMID:22285304
- MMZ3: located in, HDA PMID:28887381
- MO1: located in, HDA PMID:16618929; HDA PMID:22923678
- MORF2: located in, HDA PMID:28887381
- MORF6: located in, HDA PMID:28887381
- MPI7: is active in, IBA | located in, IDA PMID:18583532; IEA
- MRN1: located in, IDA PMID:22882494
- MSBP1: is active in, IBA | located in, HDA PMID:16618929; HDA PMID:22923678; IDA PMID:29725099
- MSRB3: located in, IDA PMID:17956860; IEA
- MVP1: located in, IDA PMID:19880612; IEA
- NAC089: located in, IDA PMID:24675811
- NAKR1: located in, EXP PMID:27255839; IEA
- NIP2;1: located in, IDA PMID:16954136
- NKS1: located in, IDA PMID:21227472
- NLP1: located in, IDA PMID:39214468
- NPSN11: located in, HDA PMID:28887381
- NSP2: located in, HDA PMID:28887381
- NTMC2T2.1: is active in, IBA | located in, HDA PMID:22923678
- NTMC2T4: is active in, IBA | located in, HDA PMID:22923678; IDA PMID:31869440
- OMTF3: located in, IDA PMID:21062871
- ORS1: located in, IDA PMID:21457262; IEA
- OS9: located in, IDA PMID:22328055; IDA PMID:22516478; IEA
- OWL1: located in, HDA PMID:28887381
- p24beta2: is active in, IBA | located in, HDA PMID:22923678
- p24delta5: is active in, IBA | located in, HDA PMID:22923678
- P4H5: located in, HDA PMID:22923678
- P58IPK: located in, HDA PMID:16618929; HDA PMID:22923678
- PAD3: located in, HDA PMID:16618929; IDA PMID:33831160
- PARVUS: located in, IDA PMID:17991630
- PAS1: located in, IDA PMID:20145257
- PAS2: located in, HDA PMID:22923678
- PCS1: located in, IDA PMID:15723040; IEA
- PDAT: located in, HDA PMID:16618929; HDA PMID:22923678
- PDE320: located in, IDA PMID:18689504; IEA
- PDIL1-1: is active in, IBA | located in, HDA PMID:16618929; HDA PMID:22923678
- PDIL1-2: is active in, IBA | located in, HDA PMID:16618929; HDA PMID:22923678; IDA PMID:24684167
- PDIL1-3: is active in, IBA | located in, HDA PMID:16618929; HDA PMID:22923678
- PDIL1-4: is active in, IBA | located in, HDA PMID:16618929; IDA PMID:21909944; HDA PMID:22923678
- PDIL1-5: is active in, IBA | located in, HDA PMID:16618929; HDA PMID:22923678
- PDIL1-6 (PDI-like 1-6): is active in, IBA | located in, HDA PMID:16618929; HDA PMID:22923678
- PDIL2-2: is active in, IBA | located in, HDA PMID:22923678
- PDIL2-3: is active in, IBA | located in, HDA PMID:16618929; HDA PMID:22923678; HDA PMID:28887381
- PDIL5-2: is active in, IBA | located in, HDA PMID:16618929; HDA PMID:22923678
- PDIL5-4 (PDI-like 5-4): is active in, IBA | located in, HDA PMID:22923678
- PDR2: located in, IDA PMID:16291648; HDA PMID:16618929; HDA PMID:22923678; IEA
- PDX1.1: located in, HDA PMID:28887381
- PDX1L4: located in, HDA PMID:28887381
- PEN3: located in, IDA PMID:29085068
- PEX3: located in, IDA PMID:32111666
- PEX3-1: located in, IDA PMID:32111666
- PFN2: located in, EXP PMID:19200149; IEA
- PHF1: located in, IDA PMID:16284308; HDA PMID:16618929; HDA PMID:22923678
- PHO2: located in, IDA PMID:22634761; IDA PMID:24122829
- PIN1AT: located in, HDA PMID:22923678
- PIN5: is active in, IBA | located in, IDA PMID:19506555; IDA PMID:22760640
- PIN8 (Auxin efflux carrier family protein): is active in, IBA | located in, IDA PMID:22760640
- PIP2B (plasma membrane intrinsic protein 2): located in, HDA PMID:28887381
- PIS1: located in, IDA PMID:18402553; IEA
- PIS2: located in, IDA PMID:18402553; IEA
- PKT3: located in, HDA PMID:28887381
- PLA2-BETA: located in, IDA PMID:18725378; IDA PMID:20525850; IEA
- PLA2-DELTA: located in, IDA PMID:21278126; IEA
- PLA2-GAMMA: located in, IDA PMID:21278126; IEA
- PLAT1: located in, IDA PMID:25396746; IEA
- PLS: located in, IDA PMID:40574333
- PMP (putative type 1 membrane protein): located in, HDA PMID:16618929; HDA PMID:22923678
- PMR5: located in, ISS PMID:15584961
- PPI1: located in, HDA PMID:16618929; HDA PMID:22923678
- PPME1: located in, NAS PMID:16564517; IEA
- PRA1.A1: located in, IDA PMID:18583532; IEA
- PRA1.A2: located in, IDA PMID:18583532; IEA
- PRA1.A3: located in, IDA PMID:18583532; IEA
- PRA1.B1 (prenylated RAB acceptor 1.B1): is active in, IBA | located in, IDA PMID:18583532; IEA
- PRA1.B2: is active in, IBA | located in, IDA PMID:18583532; IEA
- PRA1.B3: is active in, IBA | located in, IDA PMID:18583532; IEA
- PRA1.B4 (prenylated RAB acceptor 1.B4): is active in, IBA | located in, IDA PMID:18583532; IEA
- PRA1.B5 (prenylated RAB acceptor 1.B5): is active in, IBA | located in, IDA PMID:18583532; IEA
- PRA1.B6: is active in, IBA | located in, IDA PMID:18583532; IEA
- PRA1.C: is active in, IBA | located in, IDA PMID:18583532; IEA
- PRA1.E: is active in, IBA | located in, IDA PMID:18583532; IEA
- PRA1.F1: is active in, IBA | located in, IDA PMID:18583532; IEA
- PRA1.F4: is active in, IBA | located in, IDA PMID:18583532; IEA
- PRA1.G1 (prenylated RAB acceptor 1.G1): is active in, IBA | located in, IDA PMID:18583532; IEA
- PRA1.G2: is active in, IBA | located in, IDA PMID:18583532; IEA
- PRA1.H: is active in, IBA | located in, IDA PMID:18583532; IEA
- PRA7 (PRA1 (Prenylated rab acceptor) family protein): is active in, IBA | located in, IDA PMID:18583532; IEA
- PRA8: is active in, IBA | located in, IDA PMID:18583532; IEA
- PRPL28: located in, HDA PMID:28887381
- PS2: is active in, IBA | located in, IDA PMID:36778688
- PSD3: located in, IDA PMID:17449644
- PSL4: located in, HDA PMID:22923678; IEA
- PSRP4 (plastid-specific ribosomal protein 4): located in, HDA PMID:28887381
- PUM6: located in, IDA PMID:32563454
- PUT5: located in, IDA PMID:28330558
- PVA12: located in, HDA PMID:16618929; IDA PMID:19207211
- PYD2: located in, EXP PMID:19413687; HDA PMID:22923678; IEA
- PYK10: located in, HDA PMID:22923678
- RAB18: located in, IDA PMID:35929087
- RANGAP2: located in, HDA PMID:16618929; HDA PMID:22923678
- RCI3 (Peroxidase superfamily protein): located in, ISS PMID:12366797
- RD20 (Caleosin-related family protein): located in, HDA PMID:28887381
- RD21B: located in, HDA PMID:22923678
- RD28: located in, HDA PMID:28887381
- RER1B: located in, HDA PMID:16618929; HDA PMID:22923678
- RGF5: located in, EXP PMID:22307643; IEA
- RGF6: located in, EXP PMID:22307643; IEA
- RGF9: located in, EXP PMID:22307643; IEA
- RHA1: located in, HDA PMID:22923678
- RHD3: is active in, IBA | located in, HDA PMID:16618929; HDA PMID:22923678
- RHD4: is active in, IBA | located in, IDA PMID:12713536; HDA PMID:22923678
- RL2: is active in, IBA | located in, HDA PMID:16618929; HDA PMID:22923678
- RLK: located in, HDA PMID:28887381
- RLP23 (receptor like protein 23): located in, HDA PMID:28887381
- RMA1 (RING membrane-anchor 1): is active in, IBA | located in, IDA PMID:19224217; IDA PMID:19234086; IEA
- RMA2: is active in, IBA | located in, IDA PMID:19224217; IEA
- RMA3: is active in, IBA | located in, IDA PMID:19224217; IEA
- RMR1: located in, IDA PMID:27706038
- RNS2: located in, IDA PMID:21199950
- ROC7: located in, HDA PMID:22923678; IEA
- RPL24A: located in, HDA PMID:28887381
- RPS13A: located in, HDA PMID:22923678
- RPS5B: located in, HDA PMID:28887381
- RSW3 (Glycosyl hydrolases family 31 protein): located in, HDA PMID:16618929; HDA PMID:22923678; IEA
- RTE1: is active in, IBA | located in, IDA PMID:17999643
- RTH: is active in, IBA | located in, IDA PMID:28541511
- RTNLB3 (Reticulan like protein B3): located in, HDA PMID:16618929; HDA PMID:22923678
- RWA2: located in, IDA PMID:21212300
- SAC8: is active in, IBA | located in, IDA PMID:12713536
- SAMTL: located in, HDA PMID:28887381
- SAR1: located in, HDA PMID:28887381
- SAR1B: located in, IDA PMID:22335396; IDA PMID:9159953
- SBH1 (sphingoid base hydroxylase 1): located in, IDA PMID:18643979
- SBH2: located in, IDA PMID:18643979
- scpl26: located in, HDA PMID:28887381
- scpl46: located in, HDA PMID:28887381
- SDF2: located in, HDA PMID:16618929; IDA PMID:19763086; HDA PMID:22923678; IEA
- SEC22: located in, IDA PMID:16244155
- SETH6: located in, IDA PMID:41296727
- SGS3: located in, IDA PMID:22689894
- SHD: located in, HDA PMID:16618929; IDA PMID:17059403; HDA PMID:22923678; ISS PMID:11867518
- SIP1;2: located in, IDA PMID:16223486; IEA
- SIP1A: located in, IDA PMID:16223486; IEA
- SIP2;1: is active in, IBA | located in, IDA PMID:16223486
- SLD1: located in, IDA PMID:22023480
- SLD2: located in, IDA PMID:22023480
- SMO1-1: located in, IDA PMID:28500265; IDA PMID:31341004
- SMO1-2: located in, IDA PMID:29288621; IDA PMID:31341004
- SMO2-1: located in, IDA PMID:27006488
- SMT1: is active in, IBA | located in, HDA PMID:22923678
- SMT2: located in, TAS PMID:12215504; HDA PMID:16618929; HDA PMID:22923678
- SMT3: located in, TAS PMID:12215504; HDA PMID:22923678
- SOUL-1: located in, HDA PMID:28887381
- SPK1: colocalizes with, IDA PMID:21109438
- SPP: located in, HDA PMID:16618929; IDA PMID:18067581; IDA PMID:19168645; HDA PMID:22923678
- SQS1: located in, HDA PMID:16618929; IDA PMID:18236008; HDA PMID:22923678
- SRC2: located in, IDA PMID:16227454
- SSL3: located in, HDA PMID:16618929; HDA PMID:22923678
- STE14A: is active in, IBA | located in, IDA PMID:18641086; IEA
- STL2P (SEC12P-like 2 protein): located in, HDA PMID:16618929; HDA PMID:22923678
- STT3A: located in, HDA PMID:16618929; HDA PMID:22923678
- STT3B: located in, HDA PMID:16618929; HDA PMID:22923678
- SUN1: located in, HDA PMID:16618929; HDA PMID:22923678; IDA PMID:25217773
- SUN2: located in, HDA PMID:16618929; HDA PMID:22923678
- SWEET1: located in, IDA PMID:22253225
- SYP71: located in, IDA PMID:18827404; IDA PMID:23515225
- SYP73: located in, IDA PMID:27866894
- SYP81: is active in, IBA | located in, IDA PMID:18764818
- SYTA: is active in, IBA | located in, HDA PMID:22923678; IDA PMID:25792253; IDA PMID:30126867
- SYTC: is active in, IBA | located in, IDA PMID:33944955
- TH7: located in, IDA PMID:32111666
- TIL (temperature-induced lipocalin): located in, HDA PMID:16618929; HDA PMID:22923678
- TIM17-2: located in, HDA PMID:28887381
- TIN1: is active in, IBA | located in, IDA PMID:20944397; IDA PMID:41052900; IEA
- TIP2: located in, IDA PMID:19922653
- TO1: located in, HDA PMID:28887381
- TRX5: located in, IDA PMID:37797370
- TSPO: located in, IDA PMID:19548979; IDA PMID:21317376
- TT4: located in, IDA PMID:11489181; IDA PMID:15817473; IEA
- TT5: colocalizes with, IDA PMID:11489181 | located in, IDA PMID:11489181; IDA PMID:15817473
- Tudor1: located in, IDA PMID:20484005; IEA
- Tudor2: located in, IDA PMID:20484005; IEA
- TWD1: located in, EXP PMID:20971896; IEA
- UAH: is active in, IBA | located in, IDA PMID:23940254; IEA
- UBC32: colocalizes with, IPI with PUB19 PMID:30193177 | located in, IDA PMID:22214659
- UBC33: colocalizes with, IPI with PUB19 PMID:30193177
- UBC34: colocalizes with, IPI with PUB19 PMID:30193177
- UBQ7: located in, HDA PMID:28887381
- UGLYAH: located in, EXP PMID:20038185; IEA
- UGT72B3: located in, IDA PMID:24905498
- UGT73C6: located in, HDA PMID:28887381
- UMAMIT36: located in, IDA PMID:26484750
- UNE18: located in, IDA PMID:19207211; IEA
- UNE5: is active in, IBA | located in, HDA PMID:16618929; IDA PMID:19050167; HDA PMID:22923678; IEA
- UPS5 (ureide permease 5): located in, IDA PMID:31862838
- VAD1: located in, HDA PMID:22923678
- VAMP723: located in, IDA PMID:15342965; TAS PMID:15876431; IDA PMID:37659090
- VAP27-1: located in, HDA PMID:16618929; HDA PMID:22923678
- VCL1: located in, HDA PMID:28887381
- VSR1: located in, HDA PMID:22923678
- WAV2: located in, HDA PMID:16618929; HDA PMID:22923678
- WOL: located in, HDA PMID:22923678
- WSD1: located in, IDA PMID:18621978
- XBCP3: located in, HDA PMID:22923678
- YLS2: located in, HDA PMID:16618929; HDA PMID:22923678
- YUC4: located in, IDA PMID:22233288

Genes annotated directly: located in, IEA (39):
- AT1G01910 (P-loop containing nucleoside triphosphate hydrolases superfamily protein)
- AT1G02620 (Ras-related small GTP-binding family protein)
- AT1G18830 (Transducin/WD40 repeat-like superfamily protein)
- AT1G24320 (Six-hairpin glycosidases superfamily protein)
- AT1G26940 (Cyclophilin-like peptidyl-prolyl cis-trans isomerase family protein)
- AT1G27330 (Ribosome associated membrane protein RAMP4)
- AT1G27350 (Ribosome associated membrane protein RAMP4)
- AT1G51160 (SNARE-like superfamily protein)
- AT1G54010 (GDSL-like Lipase/Acylhydrolase superfamily protein)
- AT1G67650 (SRP72 RNA-binding domain-containing protein)
- AT1G67680 (SRP72 RNA-binding domain-containing protein)
- AT2G18240 (Rer1 family protein)
- AT2G28320 (Pleckstrin homology (PH) and lipid-binding START domains-containing protein)
- AT2G41225 (uncharacterized protein)
- AT2G44410 (RING/U-box superfamily protein)
- AT3G03160 (B-cell receptor-associated-like protein)
- AT3G07190 (B-cell receptor-associated protein 31-like protein)
- AT3G17780 (B-cell receptor-associated-like protein)
- AT3G20450 (B-cell receptor-associated protein 31-like protein)
- AT3G48380 (Peptidase C78, ubiquitin fold modifier-specific peptidase 1/ 2)
- AT3G54800 (Pleckstrin homology (PH) and lipid-binding START domains-containing protein)
- AT3G55920 (Cyclophilin-like peptidyl-prolyl cis-trans isomerase family protein)
- AT3G58030 (RING/U-box superfamily protein)
- AT3G63460 (transducin family protein / WD-40 repeat family protein)
- AT4G34960 (Cyclophilin-like peptidyl-prolyl cis-trans isomerase family protein)
- AT5G02280 (SNARE-like superfamily protein)
- AT5G17190 (B-cell receptor-associated-like protein)
- AT5G48660 (B-cell receptor-associated protein 31-like protein)
- AT5G49540 (Rab5-interacting family protein)
- AT5G54750 (Transport protein particle (TRAPP) component)
- AT5G58030 (Transport protein particle (TRAPP) component)
- AT5G61970 (signal recognition particle-related / SRP-like protein)
- ATRER1A (Rer1 family protein)
- ATRER1C1 (Rer1 family protein)
- BG3 (beta-1,3-glucanase 3)
- CEP3 (Cysteine proteinases superfamily protein)
- GSTF2 (glutathione S-transferase PHI 2)
- SBT5.4 (Subtilase family protein)
- SIP3 (SOS3-interacting protein 3)

Genes annotated directly: is active in, IBA (167):
SQP1, CYP79C2, CYP89A9, ATERDJ3A, AT3G60950, AT1G51610, CYP77B1, AT1G16360, CYP705A3, CYP705A12, AT3G56930, AT5G44760, CYP93D1, SYTD, PIN6, AT2G12190, AT2G21010, AT5G04270, CYP81D7, CYP77A9, CHX21, CYP81D11, CYP76C7, CYP705A6, CYP705A33,
SQE2, PIN7, ERD2B, Fes1C, SQP2, CYP705A20, CRA1, AT3G61030, AT2G33010, GC6, AT4G17910, SYTB, CYP81F2, CYP705A23, PAP85, LACS6, UNE9, CYP705A9, CYP712A2, CYP705A2, CYP705A19, CYP705A22, CYP71B36, AT3G60800, AT2G48030,
cPT9, AT2G35360, CYP81D2, CYP71B10, CYP76C3, LACS4, CRU2, AT3G09320, CYP71B26, AT4G11030, AT5G46150, PIN1, AT4G06676, AT1G03890, AT3G48760, AT4G22750, PEPC1, AT2G32380, EIR1, PIN4, MNS3, MNS1, CYP89A2, CYP89A3, AT1G26690,
Fes1B, AT1G05320, AT3G18620, AT4G00840, AT2G40990, AT1G05440, PDIL5-3, KCS19, AT3G32047, CYP71B9, CYP79A2, AT1G05210, PLMT, AT4G16444, AT3G22180, CYP89A7, AT5G03435, AT1G50950, AT1G72960, CYP705A24, AT3G04970, FKBP13, AT3G56920, TT7, CYP81F3,
CYP81H1, AT1G53710, CYP79B3, AT3G10780, MNS2, AT1G69420, CYP705A13, CYP77A6, CYP705A21, cPT8, SQE6, CYP705A1, CYP71B34, AT2G03040, CYP81D1, AT3G61720, CYP81D3, AT1G54320, LACS7, ALIS1, AT2G21040, AT1G23170, AT5G05070, AT1G05220, CYP705A30,
CYP81D6, AT1G57620, AT5G50020, AT3G29070, AT3G51390, CYP705A15, ALIS5, AT5G41060, AT2G33640, CYP71B37, AT3G26935, AT1G09580, PIN3, CYP77A4, AT2G03290, XF1, KCS15, AT1G20770, AT3G21530, AT4G15080, CYP705A28, AT1G54110, AT3G11880, CYP705A25, AT4G01730,
AT4G34450, CYP79C1, CYP712A1, HYD1, CYP71B35, AT4G27790, CRU3, LACS9, CYP705A32, CYP705A18, AT2G33000, AT4G24630, CYP79B2, SQE3, AT5G48060, AT1G72590, CYP89A6

Genes annotated directly: is active in, IBA | located in, IEA (6):
AT4G00005, AT1G74990, AT2G42030, AT1G19310, AT2G23780, PDIL5-1

Genes annotated directly: located in, ISS; IEA (8):
- AT1G48900 (Signal recognition particle, SRP54 subunit protein)
- AT2G38010 (Neutral/alkaline non-lysosomal ceramidase)
- AT4G00040 (Chalcone and stilbene synthase family protein)
- AT5G47490 (RGPR-like protein)
- AT5G49500 (Signal recognition particle, SRP54 subunit protein)
- AT5G58980 (Neutral/alkaline non-lysosomal ceramidase)
- ATHSRP54A (signal recognition particle 54 kDa subunit)
- PLAT2 (Lipase/lipooxygenase, PLAT/LH2 family protein)

Shown not to apply (4):
- TED3 (Pex2/Pex12 N-terminal domain-containing protein / zinc finger (C3HC4-type RING finger) family protein): located in, IDA PMID:16169966
- PEX10 (peroxin 10): located in, IDA PMID:16169966
- COBL7 (COBRA-like protein-7 precursor): located in, ISS PMID:9524266
- GRV2 : located in, IDA PMID:17971043

GO term: endoplasmic reticulum
The irregular network of unit membranes, visible only by electron microscopy, that occurs in the cytoplasm of many eukaryotic cells. The membranes form a complex meshwork of tubular channels, which are often expanded into slitlike cavities called cisternae. The ER takes two forms, rough (or granular), with ribosomes adhering to the outer surface, and smooth (with no ribosomes attached).
Identifier: GO:0005783
Synonyms: ER
Parent terms: is a intracellular membrane-bounded organelle; part of cytoplasm; part of endomembrane system
Child terms with annotated genes: endoplasmic reticulum lumen (46); rough endoplasmic reticulum (18); plasmodesmatal desmotubule (5); plasmodesmatal endoplasmic reticulum (3); endoplasmic reticulum quality control compartment (2); endoplasmic reticulum exit site (19); perinuclear endoplasmic reticulum (2); endoplasmic reticulum subcompartment (665); endoplasmic reticulum protein-containing complex (82)
